Organism: Homo sapiens
Source: Harmonizome dataset HMDB Metabolites of Enzymes
Set type: metabolite
Association: protein-metabolite associations by manual literature curation
Measurement: association by literature curation

Genes (34):
- APOA1 (apolipoprotein A1)
- APOA4 (apolipoprotein A4)
- APOA5 (apolipoprotein A5)
- APOB (apolipoprotein B)
- APOC3 (apolipoprotein C3)
- APOE (apolipoprotein E)
- CD36 (CD36 molecule (CD36 blood group))
- CEL (carboxyl ester lipase)
- CES1 (carboxylesterase 1)
- CETP (cholesteryl ester transfer protein)
- CPT1A (carnitine palmitoyltransferase 1A)
- CPT1B (carnitine palmitoyltransferase 1B)
- CPT2 (carnitine palmitoyltransferase 2)
- DGAT1 (diacylglycerol O-acyltransferase 1)
- DGAT2 (diacylglycerol O-acyltransferase 2)
- LIPA (lipase A, lysosomal acid type)
- LIPC (lipase C, hepatic type)
- LIPE (lipase E, hormone sensitive type)
- LIPF (lipase F, gastric type)
- LIPG (lipase G, endothelial type)
- LPL (lipoprotein lipase)
- MGLL (monoglyceride lipase)
- MOGAT1 (monoacylglycerol O-acyltransferase 1)
- MOGAT2 (monoacylglycerol O-acyltransferase 2)
- MOGAT3 (monoacylglycerol O-acyltransferase 3)
- MTTP (microsomal triglyceride transfer protein)
- P4HB (prolyl 4-hydroxylase subunit beta)
- PLB1 (phospholipase B1)
- PNLIP (pancreatic lipase)
- PNLIPRP1 (pancreatic lipase related protein 1)
- PNLIPRP2 (pancreatic lipase related protein 2 (gene/pseudogene))
- PNPLA3 (patatin like domain 3, 1-acylglycerol-3-phosphate O-acyltransferase)
- PNPLA4 (patatin like domain 4, phospholipase and triacylglycerol lipase)
- SLC27A1 (solute carrier family 27 member 1)

Gene set: TG(22:2(13Z,16Z)/22:2(13Z,16Z)/22:5(7Z,10Z,13Z,16Z,19Z))
Link: http://www.hmdb.ca/metabolites/HMDB54548
